Organism: Candida albicans SC5314
Source: Gene Ontology annotations
Aspect: cellular component
Evidence codes: IBA biological aspect of ancestor; IEA electronic annotation

Genes annotated directly (2):
- CAALFM_C110750CA (H(+)-transporting V0 sector ATPase subunit e): part of, IBA
- STV1 (Stv1p): part of, IEA

GO term: vacuolar proton-transporting V-type ATPase, V0 domain
The V0 domain of a proton-transporting V-type ATPase found in the vacuolar membrane.
Identifier: GO:0000220
Synonyms: vacuolar hydrogen ion-transporting ATPase V0 domain
Parent terms: is a proton-transporting V-type ATPase, V0 domain; part of vacuolar proton-transporting V-type ATPase complex
